Compound: DEMETON-S-METHYL
Species: Homo sapiens
Database: DSigDB
Evidence: PubChem bioassay activity

Targets (1):
- NFE2L2 (NFE2 like bZIP transcription factor 2): Potency 54.4827 uM
